Organism: Xenopus laevis
Source: Gene Ontology annotations
Aspect: biological process
Evidence codes: IEA electronic annotation

Genes annotated directly: acts upstream of or within, IEA (5):
MGC145330.L, cartptl.L, cartptl.S, cartpt.L, MGC145330.S

GO term: adult feeding behavior
Feeding behavior in a fully developed and mature organism.
Identifier: GO:0008343
Synonyms: adult feeding behaviour
Parent terms: is a feeding behavior; is a adult behavior
